Organism: Mus musculus
Source: Gene Ontology annotations
Aspect: biological process
Evidence codes: IBA biological aspect of ancestor; IDA direct assay; IEA electronic annotation; IMP mutant phenotype; ISO sequence orthology

Genes annotated directly (7):
- Bckdhb (branched chain ketoacid dehydrogenase E1, beta polypeptide): involved in, IBA
- Fabp1 (fatty acid binding protein 1, liver): acts upstream of or within, IMP PMID:19136665
- Gm16364 (predicted gene 16364): acts upstream of or within, IMP PMID:34750570
- Jmjd8 (jumonji domain containing 8): acts upstream of or within, IMP (occurs in adipocyte) PMID:34957483
- Maf (MAF bZIP transcription factor): acts upstream of or within, IMP PMID:36504079
- Mafb (MAF bZIP transcription factor B): acts upstream of or within, IMP PMID:36504079
- Tmigd1 (transmembrane and immunoglobulin domain containing 1): acts upstream of or within, IDA PMID:26342724

Genes annotated directly: involved in, IEA (39):
- Ucp3 (uncoupling protein 3 (mitochondrial, proton carrier))
- Gclm (glutamate-cysteine ligase, modifier subunit)
- Ryr2 (ryanodine receptor 2, cardiac)
- Star (steroidogenic acute regulatory protein)
- Cybb (cytochrome b-245, beta polypeptide)
- Lep (leptin)
- mt-Cytb (cytochrome b, mitochondrial)
- Tfam (transcription factor A, mitochondrial)
- Gclc (glutamate-cysteine ligase, catalytic subunit)
- Scd1 (stearoyl-Coenzyme A desaturase 1)
- Por (cytochrome p450 oxidoreductase)
- Hmgcs2 (3-hydroxy-3-methylglutaryl-Coenzyme A synthase 2)
- Cox4i1 (cytochrome c oxidase subunit 4I1)
- Slc6a4 (solute carrier family 6 (neurotransmitter transporter, serotonin), member 4)
- Mlycd (malonyl-CoA decarboxylase)
- Slc27a4 (solute carrier family 27 (fatty acid transporter), member 4)
- Adipor2 (adiponectin receptor 2)
- Tbxa2r (thromboxane A2 receptor)
- Abcg5 (ATP binding cassette subfamily G member 5)
- Oxct1 (3-oxoacid CoA transferase 1)
- Sfrp2 (secreted frizzled-related protein 2)
- Dgat2 (diacylglycerol O-acyltransferase 2)
- Slc6a19 (solute carrier family 6 (neurotransmitter transporter), member 19)
- Apaf1 (apoptotic peptidase activating factor 1)
- Abca1 (ATP-binding cassette, sub-family A member 1)
- Col1a1 (collagen, type I, alpha 1)
- Ass1 (argininosuccinate synthetase 1)
- Lipg (lipase G, endothelial type)
- Amelx (amelogenin, X-linked)
- Epo (erythropoietin)
- Srebf1 (sterol regulatory element binding transcription factor 1)
- Igfbp2 (insulin-like growth factor binding protein 2)
- Cpt1a (carnitine palmitoyltransferase 1a, liver)
- Xbp1 (X-box binding protein 1)
- Tfrc (transferrin receptor)
- Lta (lymphotoxin A)
- Prss2 (serine protease 2)
- Acacb (acetyl-Coenzyme A carboxylase beta)
- Ppara (peroxisome proliferator activated receptor alpha)

Genes annotated directly: involved in, ISO; IEA (5):
- Bche (butyrylcholinesterase)
- Agl (amylo-1,6-glucosidase, 4-alpha-glucanotransferase)
- Alad (aminolevulinate, delta-, dehydratase)
- Adsl (adenylosuccinate lyase)
- Arsa (arylsulfatase A)

Genes annotated directly: involved in, ISO (13):
Aacs, Acaa1a, Ahcy, Arsb, Cd3e, Cubn, Dpyd, Gatm, Lct, Mapt, Plec, Serpinc1, Suox

Further genes annotated to more specific terms (97):
- Ncoa3 (nuclear receptor coactivator 3)
- Gprin3 (GPRIN family member 3)
- Bglap2 (bone gamma-carboxyglutamate protein 2)
- Lipa (lipase A, lysosomal acid type)
- Pld1 (phospholipase D1)
- Gdap1 (ganglioside-induced differentiation-associated-protein 1)
- Hlcs (holocarboxylase synthetase (biotin- [propriony-Coenzyme A-carboxylase (ATP-hydrolysing)] ligase))
- Cat (catalase)
- Penk (preproenkephalin)
- Ubr5 (ubiquitin protein ligase E3 component n-recognin 5)
- Becn1 (beclin 1, autophagy related)
- Postn (periostin, osteoblast specific factor)
- Cyp26b1 (cytochrome P450, family 26, subfamily b, polypeptide 1)
- Eif2ak2 (eukaryotic translation initiation factor 2-alpha kinase 2)
- Cdkn2b (cyclin dependent kinase inhibitor 2B)
- Tyr (tyrosinase)
- Mtor (mechanistic target of rapamycin kinase)
- Bmp7 (bone morphogenetic protein 7)
- Mthfr (methylenetetrahydrofolate reductase)
- Rps6kb1 (ribosomal protein S6 kinase B1)
- Scd4 (stearoyl-coenzyme A desaturase 4)
- Cbs (cystathionine beta-synthase)
- Trim25 (tripartite motif-containing 25)
- Tspo (translocator protein)
- Gpx1 (glutathione peroxidase 1)
- Cdkn2d (cyclin dependent kinase inhibitor 2D)
- Srsf2 (serine and arginine-rich splicing factor 2)
- Slc22a4 (solute carrier family 22 (organic cation transporter), member 4)
- Kl (klotho)
- Zfp354a (zinc finger protein 354A)
- Hspa9 (heat shock protein family A (Hsp70) member 9)
- Pdx1 (pancreatic and duodenal homeobox 1)
- Map1b (microtubule-associated protein 1B)
- Fes (Fes proto-oncogene, tyrosine kinase)
- Gstt1 (glutathione S-transferase, theta 1)
- Folr1 (folate receptor alpha)
- Cyp1a1 (cytochrome P450, family 1, subfamily a, polypeptide 1)
- Lrat (lecithin-retinol acyltransferase (phosphatidylcholine-retinol-O-acyltransferase))
- Nfe2l2 (nuclear factor, erythroid derived 2, like 2)
- Phex (phosphate regulating endopeptidase homolog, X-linked)
- Sod2 (superoxide dismutase 2, mitochondrial)
- F7 (coagulation factor VII)
- Eef2 (eukaryotic translation elongation factor 2)
- Ccl2 (C-C motif chemokine ligand 2)
- Kdm6a (lysine (K)-specific demethylase 6A)
- Alpl (alkaline phosphatase, liver/bone/kidney)
- Sfrp1 (secreted frizzled-related protein 1)
- Tpcn2 (two pore segment channel 2)
- Ada (adenosine deaminase)
- Pth (parathyroid hormone)
- Rbp1 (retinol binding protein 1, cellular)
- Tgfb1 (transforming growth factor, beta 1)
- Rraga (Ras-related GTP binding A)
- F5 (coagulation factor V)
- Hal (histidine ammonia lyase)
- Itga2 (integrin alpha 2)
- Nfkbiz (nuclear factor of kappa light polypeptide gene enhancer in B cells inhibitor, zeta)
- Lrp6 (low density lipoprotein receptor-related protein 6)
- Prmt1 (protein arginine N-methyltransferase 1)
- Gata4 (GATA binding protein 4)
- Kynu (kynureninase)
- Pdk2 (pyruvate dehydrogenase kinase, isoenzyme 2)
- Rara (retinoic acid receptor, alpha)
- Lpl (lipoprotein lipase)
- Enpp1 (ectonucleotide pyrophosphatase/phosphodiesterase 1)
- Nprl2 (NPR2 like, GATOR1 complex subunit)
- Cyp27b1 (cytochrome P450, family 27, subfamily b, polypeptide 1)
- Otc (ornithine transcarbamylase)
- Spp1 (secreted phosphoprotein 1)
- Cdon (cell adhesion associated, oncogene regulated)
- Pemt (phosphatidylethanolamine N-methyltransferase)
- Gas6 (growth arrest specific 6)
- Bglap (bone gamma carboxyglutamate protein)
- Aldh1a2 (aldehyde dehydrogenase family 1, subfamily A2)
- Mat2a (methionine adenosyltransferase 2A)
- Pdia3 (protein disulfide isomerase associated 3)
- Scap (SREBF chaperone)
- Stc2 (stanniocalcin 2)
- Vdr (vitamin D (1,25-dihydroxyvitamin D3) receptor)
- Ncoa1 (nuclear receptor coactivator 1)
- Bglap3 (bone gamma-carboxyglutamate protein 3)
- Csnk1a1 (casein kinase 1, alpha 1)
- Srf
- Ccnd1 (cyclin D1)
- Ppard (peroxisome proliferator activator receptor delta)
- Casr (calcium-sensing receptor)
- Serpina7 (serine (or cysteine) peptidase inhibitor, clade A (alpha-1 antiproteinase, antitrypsin), member 7)
- Stc1 (stanniocalcin 1)
- Samtor (S-adenosylmethionine sensor upstream of mTORC1)
- Slc16a1 (solute carrier family 16 (monocarboxylic acid transporters), member 1)
- Ascl1 (achaete-scute family bHLH transcription factor 1)
- Gstp1 (glutathione S-transferase, pi 1)
- Folr2 (folate receptor beta)
- Dnmt3a (DNA methyltransferase 3A)
- Mdm2 (MDM2 proto-oncogene)
- Pim1 (Pim1, proto-oncogene, serine/threonine kinase)
- Cyp24a1 (cytochrome P450, family 24, subfamily a, polypeptide 1)

GO term: response to nutrient
Any process that results in a change in state or activity of a cell or an organism (in terms of movement, secretion, enzyme production, gene expression, etc.) as a result of a nutrient stimulus.
Identifier: GO:0007584
Synonyms: response to nutrients
Parent terms: is a response to nutrient levels; is a response to chemical
Child terms with annotated genes: cellular response to nutrient (41); response to vitamin (86); behavioral response to nutrient (1)
